Organism: Rattus norvegicus
Source: Alliance of Genome Resources disease annotations
Evidence codes: IEA electronic annotation

Associated genes (1):
- Ednrb (endothelin receptor type B): implicated via orthology, IEA based on EDNRB (Hsa)

Disease: ABCD syndrome
A syndrome that is characterized by albinism, black lock, cell migration disorder of the neurocytes of the gut and sensorineural deafness and has material basis in a mutation in the endothelin B receptor gene (EDNRB).
Identifier: DOID:0050600
Synonyms: ABCDS; albinism, black lock, cell migration disorder of the neurocytes of the gut, and deafness
Parent terms: is a autosomal recessive disease; is a Waardenburg syndrome
